odorant chemosensory response variant WBPhenotype:0001048
Caenorhabditis elegans, WormEnrichr library Phenotypes WormBase 2018

Set type: genes associated with a phenotype

Genes (9):
- dyf-2 (WD repeat-containing protein dyf-2)
- hsp-90 (Heat shock protein 90)
- odr-1 (guanylate cyclase)
- odr-2 (Homolog of Odr-2 (Two);Protein quiver;Protein sleepless)
- odr-3 (Guanine nucleotide-binding protein alpha-17 subunit)
- odr-4 (Odorant response abnormal protein 4)
- odr-5
- unc-79 (Uncoordinated protein 79)
- unc-80 (Protein unc-80)
